PAK4
Homo sapiens, miEAA, miRTarBase mature

microRNAs (58):
- hsa-miR-324-5p
- hsa-miR-744-5p
- hsa-miR-616-5p
- hsa-miR-3679-3p
- hsa-miR-6860
- hsa-miR-372-5p
- hsa-miR-4505
- hsa-miR-216a-5p
- hsa-miR-199a-3p
- hsa-miR-18a-3p
- hsa-miR-4706
- hsa-miR-5581-3p
- hsa-miR-4284
- hsa-miR-548c-3p
- hsa-miR-340-3p
- hsa-miR-383-3p
- hsa-miR-6762-5p
- hsa-miR-1285-3p
- hsa-miR-612
- hsa-miR-6845-5p
- hsa-miR-5787
- hsa-miR-510-3p
- hsa-miR-371b-5p
- hsa-miR-1271-5p
- hsa-miR-5589-5p
- hsa-miR-580-5p
- hsa-miR-4731-5p
- hsa-miR-7977
- hsa-miR-6758-3p
- hsa-miR-6734-3p
- hsa-let-7c-5p
- hsa-miR-24-3p
- hsa-miR-183-5p
- hsa-miR-3613-3p
- hsa-miR-6829-3p
- hsa-miR-4749-5p
- hsa-miR-6865-5p
- hsa-miR-6815-5p
- hsa-miR-199b-3p
- hsa-miR-6872-3p
- hsa-miR-1229-3p
- hsa-miR-10b-3p
- hsa-miR-373-5p
- hsa-miR-564
- hsa-miR-5189-5p
- hsa-miR-664b-3p
- hsa-miR-145-5p
- hsa-miR-579-3p
- hsa-miR-6791-3p
- hsa-miR-885-3p
- hsa-miR-3614-5p
- hsa-miR-6827-3p
- hsa-miR-552-3p
- hsa-miR-361-3p
- hsa-miR-96-5p
- hsa-miR-7109-3p
- hsa-miR-371a-5p
- hsa-miR-3187-5p
